Organism: Mus musculus
Source: MSigDB 2026.2.Mm, GO biological process

Members (14):
- Sucla2 (succinate-Coenzyme A ligase, ADP-forming, beta subunit)
- Dlst (dihydrolipoamide S-succinyltransferase)
- Suclg1 (succinate-CoA ligase, GDP-forming, alpha subunit)
- Acot4 (acyl-CoA thioesterase 4)
- Nudt7 (nudix hydrolase 7)
- Ogdh (oxoglutarate (alpha-ketoglutarate) dehydrogenase (lipoamide))
- Suclg2 (succinate-Coenzyme A ligase, GDP-forming, beta subunit)
- Oxct2a (3-oxoacid CoA transferase 2A)
- Mmut (methylmalonyl-Coenzyme A mutase)
- Nudt8 (nudix hydrolase 8)
- Mcee (methylmalonyl CoA epimerase)
- Dld (dihydrolipoamide dehydrogenase)
- Pcca (propionyl-Coenzyme A carboxylase, alpha polypeptide)
- Nudt19 (nudix hydrolase 19)

Gene list: GOBP_SUCCINYL_COA_METABOLIC_PROCESS
succinyl-CoA metabolic process
Exact source: GO:0006104
